NFKB2 (nuclear factor kappa B subunit 2)
Homo sapiens, ChEA3 tissue library, upper GI

Content: genes co-expressed with the factor in samples of this tissue

Co-expressed genes (300):
TNIP1 TNFRSF10B HLA-B ACTBL2 LAMC2 KRT8 ITGA3 KPNA7 SERPINE1 PVR KRT80 ICAM1 TM4SF1 GPRC5A HLA-A KRT87P FLII ZFP57 KRT7 SEMA7A TRIM16 PSAP B2M CAP1 HLA-C
TMBIM1 FLNB NPPB SEC14L2 ITGA2 INAVA ANXA3 OR2I1 TNFAIP2 IGKV1OR-2 PIP4K2C MAPKAPK2 ACTG1 KRT18 ZMYND15 CDKN1A CTB-88F18.3 NPY4R2 FAHD2P1 TUFT1 ST14 PLAU NCEH1 LRRC8A VDAC1
FSTL3 MYEOV MYO5B ALDH1A3 WWC1 C3orf36 ABTB2 VCP OR2W3 LDLR IL22RA1 C11orf91 TXNRD1 MROH3P HKDC1 MYH9 ITGB5 C1orf116 WFDC10B MGLL RP11-516A11.1 SERPINB7 MMP3 ITGB6 F11R
SDC4 SERINC2 NQO1 APP HLA-U OSMR TINAGL1 SQSTM1 ITPR3 PDCD1LG2 PLAUR HTATIP2 MKNK2 ERGIC1 SPINT1 TAGLN2 REN MFSD2A WDR1 RP11-152C15.1 CDCP1 SLC2A6 PIEZO1 GPRC5D PMEPA1
LL0XNC01-240C2.1 LIF CHRM4 RETSAT SH3BP4 PTPRF GPR39 CLDN1 PSMD2 KRT18P14 CDH1 TMC6 RPN1 RP11-95M15.2 P4HB RP11-201K10.3 VASP PDGFB CTBP2P4 KRTAP2-3 SLC44A4 CNN2 MUC1 RP11-108K14.8 ADAM9
HCG4P5 RND1 TRIM40 SQOR ANXA2 HCN4 ARHGDIA TGFA SRC MISP SEC61A1 DAG1 TNFRSF21 KRT8P42 GPAT4 CCND1 PCDH1 EZR MYL12A CTTN IFI27 LRP10 COTL1 CTBP2P1 JOSD1
SRXN1 REG4 RP11-500M8.7 DIAPH1 TMED9 SMAD3 DPP3 MBOAT4 CTNNA1 KRT18P13 PLEKHB2 TBC1D3H IL17C DLST ITGB4 AP2B1 SEMG1 SERPINB2 ACTN4 TNFAIP1 PPIAP19 CHP1 IRF6 SLC39A7 AC009237.17
AC009238.7 PITRM1 APOBEC1 CANT1 PRAG1 TMBIM6 ENTPD6 UBC KRT18P3 CNN2P1 IGKV1OR9-2 KCNN4 AKR1C3 AGRN TNFRSF12A MED15 NFE2L3 FDFT1 MST1R EFHD2 KRT8P3 NOMO1 RP11-725G5.3 CORO1C KRT8P35
RHPN2 SEL1L3 CD24P4 CHMP4B RP11-640B6.1 SLC35C1 PEA15 RP11-815N9.2 SLC20A2 CDKN2B IGHVIII-76-1 MYOF AEN UBE3C SDCBP2 VAMP3 ECE1 PARP12 QSOX1 CTNNA1P1 PACSIN2 ABHD2 CTSZ AKT1 CYP2S1
EHD4 LAMB3 PPIAP3 RP4-730K3.3 LRRC59 ARPC1A MUCL3 RP11-326A19.5 TRAF4 SLC49A4 PLXNB2 BAIAP2L1 TAAR1 ILRUN KCTD5 VTCN1 PSEN2 CTSB SLC16A3 CHAC1 CARD11 RIPK3 TMPRSS3 CYP2C18 TNFAIP3
HYOU1 CASR KBTBD4 LASP1 PEDS1 TSPAN15 AC002985.3 RP11-553P9.1 FURIN CCDC71 TPD52L2 TUBA4A GKN1 CAPN2 GAST ARPC1B SRPRA TAP1 TMEM256P2 CD274 UBD KRT18P65 RP1-102G20.4 RNPS1P1 DDR1
ACTB PPIAP16 FRMD8 TP53INP2 GPX2 PTPN1 B4GALT1 PGCKA1 LSR CORO7-PAM16 C3orf52 RASSF4 SLC7A7 ANGPTL4 CTSD CLDN23 NT5C2 MYO1E SEPTIN9 CAPZB RFPL4A FBLIM1 IFNGR1 YWHAQP6 ADGRG1
